Organism: Homo sapiens
Source: Harmonizome dataset Achilles Cell Line Gene Essentiality Profiles
Set type: cell line
Association: gene-cell line associations by sensitivity of cell line to gene knockdown
Measurement: relative cell proliferation

Increased fitness (278):
CYP2R1 NPTXR WBP11 IL1RAP GK2 SCN5A TULP3 PTGR2 FER TRIM17 PPP1CA XIAP RBM8A AGAP6 ABAT EDN1 PPP2R2A NELL2 MAP4K2 SLC36A1 GPN3 TAOK1 FXR2 ERCC2 TSLP
COPB2 KCMF1 ZNF417 PKD2 ITPK1 BCKDHA EGFL6 ZNF702P GAK MDM2 CASP8 ZNF468 TWF2 UHMK1 WNT1 RTEL1-TNFRSF6B ATP6V1B2 ZBTB24 IFIT3 POP5 STX17 INA PPIE ELP3 RPS11
RRN3 CARD9 TYROBP ERI1 AP3S2 EIF4A1 BRI3 CACNB4 DCTN1 UBAC2 ENPP5 ARID3A F2RL1 PRMT1 CDC37 TNNC2 KHSRP CPPED1 FYN PRCP DIDO1 PPP1R12B ZNF449 NCBP1 ARPIN-AP3S2
CXCR1 NUP98 TULP4 EPCAM PAN3 U2AF2 PPARGC1B IL26 PQBP1 FOSB LPAR1 CLDN8 CUL5 CLXN RPN1 SKA2 SMAD2 COX11 KCNH3 NAT8 OR2G3 WDR33 CBX2 EIF4E QARS
GTF3A ZNF599 LOC441528 C5AR1 CDAN1 ANAPC2 MTREX TMX3 SPIB PIGR ARHGAP20 COPS5 HOXD13 GABRB3 BBS1 OPN5 ELF5 RHOA RAB17 LTBP4 SMAD4 STK17A SRRM1 COX6B2 THOC7
IPMK WDR83 HNRNPA1L2 ETV7 CHAF1A FKBP9 SLC39A4 TAF8 MGAT3 CPN1 DTX1 ZNF620 ALDOC SLC25A20 ZNF688 TGFB1I1 NFKBIB DSG1 SMARCE1 SYT10 CTSB SRSF2 FBXL2 TRPV3 IFNA2
ST3GAL5 RAC3 PCK1 NIT1 MYC RAB36 LIMK2 TGFBR3 PAK1IP1 FRAS1 PPP2R5A FAM3C MNX1 HELLS MTNR1B ZNF692 GALR2 SRSF1 PFN4 HSD17B1 POLRMT CLK2 POLM ZNF322P1 TNS3
QRFPR TRUB2 WDR18 SNX29 RUVBL1 AKR7L ZNF324 TRAF3 PDE12 POFUT2 FOXA1 SLC4A9 TPR RPA2 PEX11B DEGS2 CRELD2 GEMIN2 OVCA2 IL16 SIRT3 SGO1 PCBP1 RAB19 FRAT1
EIF2B1 WFDC11 PAPOLG CDKL1 ACACA FBN2 OPN1LW CDC40 AZIN1 MYBPH PLA2G4B BMP15 PDE6C DCN ABCB7 NOX4 ARSJ UBE2D3 C8G ADGRF1 PLK2 AHCYL1 PPP1R8 ABCB11 CYP26A1
SLC2A11 ABCC5 GRIN1 SLC14A2 CD151 ZNF35 IRF4 STIL ABL2 ANAPC5 PRR15L MTFMT PRPF18 NUP160 PDE6G GPS1 COPA NRDC IL1RN TRIM60 GUSBP1 PLXNA3 PHACTR4 MECP2 CDH7
ST3GAL1 WDSUB1 AMPD3 UQCRC2 CLK3 CCT5 KCTD10 KCNK4 MTMR14 CHEK1 TSC22D3 GFOD1 CDC14C DRD2 RNF112 SLK FCGR1A MXRA5 WNT10B NXF1 C19orf48P EGFR LOC729739 RPL23AP64 DDX27
CHRNA1 ADAMTS6 ZNF773

Decreased fitness (196):
RUFY1, NHERF2, DHTKD1, RET, HSD17B14, PAX8, CTSE, GMPS, CACNA2D2, NFIB, RBM5, ECH1, CTSA, MYL4, EPX, LIG4, CPA4, SORD, TBC1D8, CCNT2, ZNF135, NUP153, MAP2, H2BC3, RBM10,
H3C1, RABIF, IKZF5, RPGRIP1, FBXO27, RPH3A, GTF3C1, MUC7, GFOD2, EGR1, DPP6, IGF2R, PLAGL2, PTPRM, ZMYND11, ABCC8, CD1C, INPP5K, HMMR, PIP5K1C, SLC26A1, FGF13, ARHGAP29, TPSG1, MVD,
CD248, RNF167, GNPAT, HMGXB4, NOCT, BTAF1, ABLIM3, MC4R, PSKH1, IL1R1, SERPINB8, LHX8, P2RY13, BCOR, NLGN1, SYT1, KDR, NAE1, TNPO2, PRSS30P, PREX1, GREB1, CDK2, CD207, HSD11B2,
SCUBE3, PYCR2, ATF2, MIF, MTRR, RAB33A, POLN, HDGFL3, KRT18, CNGA2, SLC39A13, IL10, SLC2A9, TAS2R45, SLX9, TP73, BPNT2, BBS4, STRN3, CYP26B1, RAB14, HLA-DRB3, PPM1G, H2AJ, EGR3,
LRP3, UBE2G1, IL17RE, TCEA3, MS4A6E, PTH2R, FOXR1, ABHD13, WWOX, KLF5, LOC390705, IDH1, SRBD1, HOXC10, TGFB1, CFLAR, USPL1, TARBP1, P2RY8, UGT2B17, CRMP1, ABCC13, SCRT1, HTR2C, RPE,
ATXN10, ZCCHC13, EXOSC2, GABRA3, BRPF3, TRIP10, CHRM4, UIMC1, ACVRL1, SNAPC4, CPA1, CHRNG, SALL1, RAB23, ZFP28, SOS2, LMNA, BRD8, SYT11, ZNF84, ABCC3, ITPR3, CBLIF, TRNT1, GH2,
FAM120A, TUFT1, MLC1, CALML3, KRT6A, LGR6, L3MBTL1, UBE2L3, PECR, TMOD4, HSD3BP4, NAPEPLD, LBP, EIF3H, TMEM209, ST6GALNAC6, AGBL3, PTER, ATP6V0E2, CCR7, ERVW-1, PMM1, OR13A1, VHLL, EFCAB11,
PTGER2, PCDHB4, ELAC2, OLFML2B, NCS1, PPME1, CACNA2D3, CELA2B, SLC17A2, LPAR4, LOC647208, PAK5, GABRB2, RNF39, SHOX, SLC7A10, ATP12A, IFNA13, OCRL, ZSCAN5A, KAT7

Gene list: CAOV4
disease: adenocarcinoma (ovary primary) (Cell Line Ontology, CLO_0002196)
